Organism: Homo sapiens
Source: Probes & Drugs

Targets (7):
- FTL (ferritin light chain): biochemical pActivity 4.3
- HPGD (15-hydroxyprostaglandin dehydrogenase): biochemical pActivity 4.55
- LMNA (lamin A/C): biochemical pActivity 4.85
- NPC1 (NPC intracellular cholesterol transporter 1): biochemical pActivity 5.45
- RAB9A (RAB9A, member RAS oncogene family): biochemical pActivity 5.55
- RORC (RAR related orphan receptor C): biochemical pActivity 6.3
- SMN1 (survival of motor neuron 1, telomeric): biochemical pActivity 4.95

Compound: WAY-298077
